17-beta hydroxysteroid dehydrogenase 3 deficiency
Homo sapiens, Alliance of Genome Resources disease annotations

A pseudohermaphroditism characterized by undermasculinization in males including hypoplastic-to-normal internal genitalia with female external genitalia and the absence of a prostate, impaired testicular synthesis of testosterone resulting in insufficient formation of dihydrotestosterone during fetal development and resulting in pseudohermaphroditism in males that has material basis in homozygous or compound heterozygous mutation of the HSD17B3 gene on chromosome 9q22.

Identifier: DOID:0112248
Synonyms: 17-alpha ketosteroid reductase deficiency of testis; 17-beta-hydroxysteroid dehydrogenase deficiency; 17-Beta Hydroxysteroid Dehydrogenase III Deficiency; 17-Hydroxysteroid Dehydrogenase Deficiency; 17-ketoreductase deficiency; 17-ketosteroidreductase deficiency
Parent terms: is a autosomal recessive disease; is a gynecomastia; is a steroid inherited metabolic disorder; is a pseudohermaphroditism; is a 46, XY Disorders of Sex Development
Child terms with annotated genes: D-bifunctional protein deficiency (1)
Evidence codes: IAGP association of genotype and phenotype; IEA electronic annotation

Associated genes (1):
- HSD17B3 (hydroxysteroid 17-beta dehydrogenase 3): implicated, IAGP | implicated via orthology, IEA based on Hsd17b3 (Mmu)

Further genes annotated to more specific terms (1):
HSD17B4
